# resistance to chemicals: decreased (transplatin)

Organism: Saccharomyces cerevisiae S288C
Source: Saccharomyces Genome Database phenotype annotations

Genes whose perturbation gives this phenotype (2):
- RAD1 (ssDNA endodeoxyribonuclease RAD1): null, classical genetics PMID:2692851
- SNM1 (Snm1p): null, classical genetics PMID:2692851

Parent terms: is a resistance to chemicals: decreased
